# positive regulation of lipid storage (GO:0010884)

Organism: Caenorhabditis elegans
Source: WormEnrichr library Coexpression Predicted GO Biological Process 2018
Set type: genes predicted for the term from their co-expression with genes already linked to it

Genes (185):
snt-4, daf-5, ipp-5, vha-5, cdka-1, pkc-2, mgl-2, nca-2, gcy-28, plc-1, unc-16, amt-3, unc-31, dop-2, unc-9, unc-7, ptl-1, npr-28, rimb-1, gpcp-1, Y32F6A.4, dlk-1, unc-64, acl-7, unc-43,
aat-5, marc-5, lgc-30, cab-1, dop-1, flp-18, avr-14, daf-37, gar-2, tyra-3, scd-2, twk-39, unc-79, cccp-1, pgp-3, catp-7, npr-3, fshr-1, snt-1, bas-1, gar-3, gcy-12, kel-8, add-1, kin-1,
ceh-23, egl-2, pept-3, R08F11.1, gcp-2.1, F21D12.3, Y70G10A.3, egl-8, ser-3, avr-15, madf-9, qui-1, dop-3, unc-80, dop-5, lin-2, nhx-4, glc-3, clip-1, jnk-1, pde-6, gtl-1, kin-29, gpa-7, snf-3,
lin-18, unc-10, gbb-1, tbc-8, prdh-1, nac-3, gbb-2, pde-4, cho-1, C04E12.4, ncr-1, cca-1, klu-2, itr-1, C31H5.6, camt-1, egl-10, dyn-1, mec-1, tom-1, abts-3, ida-1, smp-2, ist-1, dgk-1,
svh-2, unc-18, klu-1, ceh-18, mef-2, grk-2, kin-2, unc-103, klf-1, saeg-1, acy-4, unc-13, jph-1, unc-2, sulp-7, trak-1, unc-49, egl-19, unc-41, unc-36, mans-2, let-23, kcc-2, rbf-1, egl-36,
gap-1, glr-5, sma-10, eat-6, tpa-1, mrp-1, spl-3, mek-2, eat-4, madd-4, unc-58, gnrr-4, pde-1, lgc-56, tag-180, bar-1, F09G2.1, ace-2, acly-1, aex-3, dkf-2, kcnl-2, ckr-2, F54C9.7, fut-8,
ccb-1, unc-82, mca-3, egl-21, unc-104, cha-1, abt-2, cpna-5, trk-1, snt-5, aex-6, cal-4, rab-3, sesn-1, mca-2, ncx-4, unc-77, gon-2, lgc-50, tax-6, gar-1, nep-2, nkb-3, slo-2, pod-2,
pdfr-1, hif-1, unc-17, tat-2, B0303.11, adt-2, fbl-1, pgp-11, trp-2, ubc-17
